Gene list: PAF1
Organism: Saccharomyces cerevisiae
Source: YeastEnrichr library PPI Hubs BioGRID 2018
Set type: interaction partners of the named gene

Genes (55):
- NRD1 (Nrd1 complex RNA-binding subunit)
- CDC19 (pyruvate kinase CDC19)
- RPC82 (DNA-directed RNA polymerase III subunit C82)
- CDC28 (cyclin-dependent serine/threonine-protein kinase CDC28)
- HSE1 (ESCRT-0 subunit protein HSE1)
- MMS1 (Mms1p)
- CBC2 (nuclear cap-binding protein subunit CBC2)
- RPO21 (DNA-directed RNA polymerase II core subunit RPO21)
- CSE4 (centromeric DNA-binding histone H3-like protein CSE4)
- INO80 (chromatin-remodeling ATPase INO80)
- CHD1 (chromatin-remodeling ATPase CHD1)
- MMS22 (Mms22p)
- DST1 (transcription elongation factor DST1)
- MPT5 (Mpt5p)
- CKA1 (casein kinase 2 catalytic subunit CKA1)
- RBG1 (GTP-binding protein RBG1)
- CTR9 (Ctr9p)
- CCR4 (CCR4-NOT core exoribonuclease subunit CCR4)
- BRO1 (Bro1p)
- GIS2 (mRNA-binding translational activator GIS2)
- RPB3 (DNA-directed RNA polymerase II core subunit RPB3)
- GLO4 (hydroxyacylglutathione hydrolase GLO4)
- SBP1 (Sbp1p)
- GAL11 (Gal11p)
- HOG1 (mitogen-activated protein kinase HOG1)
- LSM1 (Lsm1p)
- SEN1 (DNA/RNA helicase SEN1)
- SLT2 (mitogen-activated serine/threonine-protein kinase SLT2)
- STO1 (Sto1p)
- RPT1 (proteasome regulatory particle base subunit RPT1)
- LEO1 (Paf1-complex subunit LEO1)
- POB3 (FACT complex subunit POB3)
- PAF1 (Paf1p)
- SPT16 (chromatin-remodeling protein SPT16)
- SPT6 (chromatin-remodeling histone chaperone SPT6)
- DHH1 (DExD/H-box ATP-dependent RNA helicase DHH1)
- PRE1 (proteasome core particle subunit beta 4)
- SPT5 (transcription elongation factor SPT5)
- RTF1 (RNA polymerase-associated protein)
- BRE1 (E3 ubiquitin-protein ligase BRE1)
- SRB5 (Srb5p)
- RAD6 (E2 ubiquitin-conjugating protein RAD6)
- HPR1 (Hpr1p)
- RPB2 (DNA-directed RNA polymerase II core subunit RPB2)
- PMA1 (H(+)-exporting P2-type ATPase PMA1)
- NAB2 (mRNA-binding protein NAB2)
- AYT1 (acetyltransferase)
- MEC1 (protein kinase MEC1)
- CDC73 (Cdc73p)
- CKA2 (casein kinase 2 catalytic subunit CKA2)
- TFG2 (transcription factor IIF subunit TFG2)
- TAF10 (Taf10p)
- YEF3 (translation elongation factor EF-3)
- ADH1 (alcohol dehydrogenase ADH1)
- CRT10 (Crt10p)
